mitochondrial electron transport, ubiquinol to cytochrome c
Sus scrofa, Gene Ontology annotations

The transfer of electrons from ubiquinol to cytochrome c that occurs during oxidative phosphorylation, mediated by the multisubunit enzyme known as complex III.

Identifier: GO:0006122
Parent terms: is a aerobic electron transport chain; part of mitochondrial ATP synthesis coupled electron transport
Aspect: biological process
Evidence codes: IBA biological aspect of ancestor; IDA direct assay; IEA electronic annotation

Genes annotated directly (2):
- UQCC3 (ubiquinol-cytochrome c reductase complex assembly factor 3): involved in, IBA; IEA
- CYTB (cytochrome b): involved in, IDA PMID:22690928; IEA; IBA

Genes annotated directly: involved in, IEA; IBA (4):
A0A287BND8 UQCRB UQCRH UQCRQ

Genes annotated directly: involved in, IBA (12):
A0A286ZQJ2, A0A4X1TZ73, A0A8W4FDZ8, A0A8W4FGL8, CYC1, CYCS, F1RHI4, I3LCB9, LOC100519295, LOC100522842, LOC100621347, UQCRFS1

Genes annotated directly: involved in, IEA (5):
A0A8W4F7P5 A0A8W4FKW4 A0A8W4FNT0 UQCR10 UQCR11
